Gene set: ago2
Organism: Homo sapiens
Source: Harmonizome dataset GeneRIF Biological Term Annotations
Set type: biological term
Association: gene-biological term associations from literature-supported statements describing functions of genes
Measurement: association by literature curation
argonaute RISC catalytic component 2. This gene encodes a member of the Argonaute family of proteins which play a role in RNA interference. The encoded protein is highly basic, and contains a PAZ domain and a PIWI domain. It may interact with dicer1 and play a role in short-interfering-RNA-mediated gene silencing. Multiple transcript variants encoding different isoforms have been found for this gene. [provided by RefSeq, Sep 2009] (NCBI Entrez Gene Database, 27161)

Genes (36):
AGO1, AGO2, AGO3, AGO4, AKT3, CALCOCO2, CTIF, DDX6, DGCR8, DICER1, DROSHA, EGFR, EIF4E, EIF4G1, FMR1, FXR1, HOXB8, IGF2BP1, MBD6, MIR122, MIR184, MIR196A1, MIR196A2, MIR20A, MIR451A,
MOV10, PICK1, POU5F1, PRKRA, RAD51, RBBP6, RBM4, TARBP1, TARBP2, TNF, TNRC6A
